hormone receptor binding
Bos taurus, Gene Ontology annotations

Binding to a receptor for a hormone.

Identifier: GO:0051427
Parent terms: is a signaling receptor binding
Child terms with annotated genes: growth hormone receptor binding (5); peptide hormone receptor binding (12)
Aspect: molecular function
Evidence codes: IBA biological aspect of ancestor; IEA electronic annotation

Genes annotated directly (4):
- NPPC (natriuretic peptide C): enables, IBA; IEA
- FABP4 (fatty acid binding protein 4, adipocyte): enables, IEA
- NPPA (natriuretic peptide A): enables, IBA; IEA
- NPPB (natriuretic peptide B): enables, IBA; IEA

Further genes annotated to more specific terms (17):
GNAO1 PTHLH UCN2 TYK2 JAK2 GPHB5 GH1 GPHA2 CRH JAK3 PSMC5 PTH ADCYAP1 UCN3 VIP GHRH JAK1
